# hypersensitivity, immediate

Organism: Homo sapiens
Source: Harmonizome dataset GAD Gene-Disease Associations
Set type: disease
Association: gene-disease associations curated from genetic association studies
Measurement: genetic association by data aggregation from genome-wide association and other genetic association studies

Genes (8):
ADH1B ADH1C CD14 CHI3L1 FADS1 MTHFR STAT1 TLR2
